Organism: Homo sapiens
Source: Enrichr library Elsevier Pathway Collection
Set type: genes taking part in a curated pathway
Resource: http://www.transgene.ru/disease-pathways/

Genes (15):
ACACA, ACACB, AGPAT2, BSCL2, CAV1, CAVIN1, FASN, LEP, LPIN1, LPL, PCK2, PPARG, RETN, SREBF1, UCP3

Gene list: Berardinelli-Seip Syndrome Progression (Hypothesis)
